# viable curved vegetative cell

Organism: Schizosaccharomyces pombe
Source: PomBase single-locus phenotype annotations

A cell morphology phenotype in which a vegetatively growing cell is viable, and is curved along the long axis. In a curved cell, the long axis follows a smooth bend rather than a straight line.

Genes whose perturbation gives this phenotype (51):
- pfd2 (prefoldin subunit 2): pfd2delta (deletion, microscopy) PMID:23697806
- SPOM_SPBC557.05 (arrestin, meiosis specific): SPBC557.05delta (deletion, microscopy) PMID:23697806
- atb2 (tubulin alpha 2): atb2delta (deletion, microscopy) PMID:23697806
- plp1 (thioredoxin domain-containing protein): plp1delta (deletion, microscopy) PMID:23697806
- mgr2 (protein Mgr2): mgr2delta (deletion, microscopy) PMID:25210736
- rps1002 (40S ribosomal protein eS10): rps1002delta (deletion, experimental phenotypic) PMID:25373780
- pht1 (histone H2A.Z-like protein Pht1): pht1delta (deletion, microscopy) PMID:23697806; pht1delta (deletion, cell growth assay) PMID:7808414
- mto2 (gamma tubulin complex linker Mto2): mto2delta (deletion, microscopy) PMID:23697806; mto2delta (deletion, microscopy) PMID:25210736
- mzt1 (putative mitotic spindle organizing protein Mzt1): mzt1-T27W (amino_acid_mutation, Not assayed or wild type, microscopy) PMID:23885124
- alp11 (tubulin-specific chaperone cofactor B): alp11-924 (partial_amino_acid_deletion, Not assayed or wild type, microscopy) PMID:10905343
- kgd1 (alpha-ketoglutarate dehydrogenase): kgd1delta (deletion, microscopy) PMID:15797925
- ria1 (GTPase Ria1): ria1delta (deletion, microscopy) PMID:25210736
- rsp1 (random septum position protein, DNAJ domain protein Rsp1): rsp1delta (deletion, microscopy) PMID:23697806
- mss116 (ATP-dependent RNA helicase Mss116): mss116delta (deletion, microscopy) PMID:25210736
- tef102 (translation elongation factor EF-1 alpha Ef1a-b): tef102+ (wild_type, Overexpression, microscopy) PMID:10526238
- alp14 (microtubule polymerase alp14): alp14delta (deletion, microscopy) PMID:25210736; alp14delta (deletion, microscopy) PMID:22696680
- spt6 (transcription elongation factor Spt6): spt6delta (deletion, microscopy) PMID:23697806
- stc1 (CLRC complex-Argonaute linker protein Stc1): stc1delta (deletion, microscopy) PMID:23697806
- qtr2 (queuine tRNA-ribosyltransferase accessory subunit Qtrtd1/Qtr2): qtr2delta (deletion, microscopy) PMID:23697806
- ani1 (FKBP-type peptidyl-prolyl cis-trans isomerase): ani1delta (deletion, microscopy) PMID:15797925
- nht1 (Ino80 complex HMG box subunit Nht1): nht1delta (deletion, microscopy) PMID:23697806
- nop52 (Nop52 family nucleolar protein): nop52delta (deletion, microscopy) PMID:23697806
- alm1 (nucleoporin Alm1): alm1delta (deletion, microscopy) PMID:23697806
- ers1 (RNA-silencing factor Ers1): ers1delta (deletion, microscopy) PMID:23697806
- arp6 (Swr1 actin-like protein Arp6): arp6delta (deletion, microscopy) PMID:23697806
- swr1 (Swr1 complex histone chaperone module subunit, SNF2 family ATP-dependent chromatin remodeller Swr1): swr1delta (deletion, microscopy) PMID:23697806; swr1delta (deletion, microscopy) PMID:25210736
- tea4 (tip elongation aberrant protein Tea4): tea4delta (deletion, microscopy) PMID:23697806; tea4delta (deletion, microscopy) PMID:25210736
- yaf9 (NuA4 and Swr1 complex YEATS family subunit Yaf9): yaf9delta (deletion, microscopy) PMID:23697806
- dcr1 (dicer): dcr1delta (deletion, microscopy) PMID:23697806
- mal3 (microtubule-binding protein Mal3): mal3delta (deletion, microscopy) PMID:23697806; mal3delta (deletion, microscopy) PMID:25210736; mal3delta (deletion, microscopy) PMID:23051734; 1 more
- mas5 (DNAJ domain-containing protein Mas5): mas5delta (deletion, microscopy) PMID:23697806; mas5delta (deletion, microscopy) PMID:15797925
- par1 (serine/threonine protein phosphatase PP2A regulatory subunit B-56 Par1): par1delta (deletion, microscopy) PMID:23697806
- yip3 (Rab GTPase-binding protein): yip3delta (deletion, microscopy) PMID:23697806
- lsm1 (mRNA-decapping complex subunit Lsm1): lsm1delta (deletion, microscopy) PMID:23697806
- tea1 (cell end marker Tea1): tea1-1 (unknown, Not assayed or wild type, microscopy) PMID:8187760; tea1delta (deletion, microscopy) PMID:23697806; tea1delta (deletion, microscopy) PMID:25210736; 2 more
- rng10 (protein Rng10): rng10delta (deletion, microscopy) PMID:23697806
- tea2 (kinesin family plus-end directed microtubule motor Tea2): tea2delta (deletion, microscopy) PMID:23697806; tea2delta (deletion, microscopy) PMID:25210736; tea2delta (deletion, experimental phenotypic) PMID:25373780; 1 more
- rpl3702 (60S ribosomal protein eL37): rpl3702delta (deletion, microscopy) PMID:25210736
- tip1 (CLIP170 family protein Tip1): tip1delta (deletion, microscopy) PMID:23697806; tip1delta (deletion, microscopy) PMID:25210736
- ifh1 (TOR signaling pathway transcriptional corepressor Ifh1): crf1delta (deletion, microscopy) PMID:23697806
- sep1 (DNA-binding forkhead transcription factor Sep1): sep1-1 (unknown, Not assayed or wild type, microscopy) PMID:9436303
- pfd3 (prefoldin subunit Pfd3): pfd3delta (deletion, microscopy) PMID:23697806
- mlo3 (RNA-binding protein Mlo3): mlo3delta (deletion, microscopy) PMID:23697806
- moe1 (translation initiation factor eIF3d): moe1delta (deletion, microscopy) PMID:23697806
- ddr48 (protein Ddr48): ddr48delta (deletion, microscopy) PMID:23697806
- dph3 (diphthamide biosynthesis protein Dph3): dph3delta (deletion, microscopy) PMID:23697806
- vps71 (Swr1 complex histone chaperone module subunit Vps71): vps71delta (deletion, microscopy) PMID:23697806; vps71delta (deletion, microscopy) PMID:25210736
- gfh1 (gamma tubulin complex GCP4 subunit Gfh1): gfh1delta (deletion, microscopy) PMID:15004232
- pom1 (DYRK family cell polarity protein kinase Pom1): pom1delta (deletion, microscopy) PMID:25210736
- swc2 (Swr1 complex histone chaperone module subunit Swc2): swc2delta (deletion, microscopy) PMID:23697806; swc2delta (deletion, microscopy) PMID:25210736
- mto1 (gamma tubulin complex linker Mto1): mto1-9A3 (amino_acid_mutation, Not assayed or wild type, microscopy) PMID:19001497; mto1-334 (partial_amino_acid_deletion, Not assayed or wild type, Co-immunoprecipitation experiment) PMID:19001497; mto1-9A1 (amino_acid_mutation, Not assayed or wild type, microscopy) PMID:19001497; 5 more

Further genes annotated to more specific terms (21):
alp13, alp31, amo1, ccq1, cgr1, cph1, cwf11, dss1, gtb1, iec1, int6, klp8, med18, med31, med6, mms19, pof10, rhp6, sdo1, SPOM_SPCC18.17C, trm140

Identifier: FYPO:0002112
Synonyms: curved viable cell; viable curved cell; viable curved cell during vegetative growth
Parent terms: is a curved vegetative cell; is a viable vegetative cell with abnormal cell shape
Child terms with annotated genes: viable curved elongated vegetative cell (22); viable curved stubby vegetative cell (4); viable curved vegetative cell with abnormal septum (2); viable curved vacuolated vegetative cell (1); viable curved vegetative cell with long curved interphase microtubules (1)
